GO term: homoserine dehydrogenase activity
Species: Candida tropicalis MYA-3404
Database: Gene Ontology annotations
Description: Catalysis of the reaction: L-homoserine + NADP+ = L-aspartate-4-semialdehyde + NADPH + H+.
Identifier: GO:0004412
Parent terms: is a oxidoreductase activity, acting on the CH-OH group of donors, NAD or NADP as acceptor
Aspect: molecular function
Evidence codes: IEA electronic annotation

Genes annotated directly (1):
- HOM6 (homoserine dehydrogenase): enables, IEA
